# dendrite regeneration

Organism: Bos taurus
Source: Gene Ontology annotations
Aspect: biological process
Evidence codes: ISS sequence or structural similarity

The regrowth of dendrites in response to their loss or damage.

Genes annotated directly (1):
- PTN (pleiotrophin): involved in, ISS

Identifier: GO:0031104
Parent terms: is a dendrite development; is a neuron projection regeneration
